glycolipid biosynthetic process
Rattus norvegicus, Gene Ontology annotations

The chemical reactions and pathways resulting in the formation of glycolipid, a class of 1,2-di-O-acylglycerols joined at oxygen 3 by a glycosidic linkage to a carbohydrate part (usually a mono-, di- or tri-saccharide).

Identifier: GO:0009247
Synonyms: glycolipid anabolism; glycolipid biosynthesis; glycolipid formation; glycolipid synthesis
Parent terms: is a glycolipid metabolic process; is a lipid biosynthetic process; is a carbohydrate derivative biosynthetic process
Child terms with annotated genes: GPI anchor biosynthetic process (28); glycosphingolipid biosynthetic process (32); galactolipid biosynthetic process (3); dolichol phosphate mannose biosynthetic process (3)
Aspect: biological process
Evidence codes: IBA biological aspect of ancestor; IEA electronic annotation; ISO sequence orthology; ISS sequence or structural similarity

Genes annotated directly (8):
- Gba1 (glucosylceramidase beta 1): involved in, IEA; ISO
- Gba2 (glucosylceramidase beta 2): involved in, ISS; ISO
- Sccpdh (saccharopine dehydrogenase (putative)): involved in, IBA
- Slc35c1 (solute carrier family 35 member C1): acts upstream of or within negative effect, ISO
- St3gal2 (ST3 beta-galactoside alpha-2,3-sialyltransferase 2): involved in, ISO
- St3gal4 (ST3 beta-galactoside alpha-2,3-sialyltransferase 4): involved in, IBA; ISO
- St3gal6 (ST3 beta-galactoside alpha-2,3-sialyltransferase 6): involved in, ISS; IBA; ISO
- St8sia6 (ST8 alpha-N-acetyl-neuraminide alpha-2,8-sialyltransferase 6): acts upstream of or within, ISO

Genes annotated directly: involved in, IEA (5):
Gal3st1, Gal3st2, Gal3st3, Gal3st4, Ugt8

Further genes annotated to more specific terms (57):
Pigb, Pigl, Dpm1, Pgap4, St6galnac5, Pigv, St3gal1, Dpm3, Pigo, Pigm, Pign, Kdsr, Pigw, B3galt4, Sptlc1, Fut9, Tm9sf2, St8sia3, Pigc, Slc30a5, St8sia2, Pgap2, B4galt4, B4galnt1, Piga,
Pigf, Fut4, Mppe1, Ugcg, Plekha8, Pigx, Arv1, Dpm2, Degs1, St6galnac6, A4galt, St3gal3, St8sia5, Fa2h, Pigh, Cers2, Gpaa1, Pigg, Pigs, St8sia4, Pigq, B4galt6, Pigu, Pigz, A3galt2,
B4galt5, Sptssa, Cwh43, Pigp, Pgap3, St6galnac3, Sptlc2
